ATAD1 (Homo sapiens): relations recorded in curated interaction databases

ATAD1 interacts with AIFM1 (BioGRID) [PMID 34079125]; AKAP1 (BioGRID) [PMID 34079125]; ANKS6 (IntAct/BioGRID) [PMID 27173435]; ANLN (BioGRID) [PMID 31586073]; AQP3 (BioGRID) [PMID 33961781]; BABAM1 (IntAct/BioGRID) [PMID 19615732]; BSCL2 (BioGRID) [PMID 26186194, 33961781]; BSG (BioGRID) [PMID 34709727]; CDC42 (BioGRID) [PMID 31871319]; CFTR (IntAct) [PMID 36012204]; CGRRF1 (BioGRID) [PMID 32614325]; CIT (BioGRID) [PMID 31586073]; CLEC16A (BioGRID) [PMID 36538041]; COQ9 (BioGRID) [PMID 27499296]; EGFR (BioGRID) [PMID 24797263]; EGLN3 (BioGRID) [PMID 26972000]; ELAVL1 (BioGRID) [PMID 19322201]; EMC1 (BioGRID) [PMID 27342126]; FAF2 (IntAct/BioGRID) [PMID 26186194, 28514442, 33961781]; FFAR1 (BioGRID) [PMID 33961781]; FIS1 (BioGRID) [PMID 32877691]; FOXA1 (BioGRID) [PMID 30572598]; GOSR1 (IntAct/BioGRID) [PMID 24843043]; GPR182 (BioGRID) [PMID 33961781]; GPR45 (BioGRID) [PMID 33961781].
ATAD1 interacts with H2BC21 (IntAct/BioGRID) [PMID 30021884]; HIF1AN (IntAct/BioGRID) [PMID 26972000]; HSPA1A (BioGRID) [PMID 32687490]; HSPA1B (BioGRID) [PMID 32687490]; HSPA7 (BioGRID) [PMID 32687490]; KLK15 (BioGRID) [PMID 33961781]; LMBR1L (BioGRID) [PMID 31073040]; LMNB1 (BioGRID) [PMID 35271311]; LRRK2 (IntAct) [PMID 31046837]; MAD2L2 (BioGRID) [PMID 30154076]; MAPT (IntAct/BioGRID) [PMID 35063084, 36634849]; MARCHF3 (BioGRID) [PMID 32614325]; MAS1 (IntAct/BioGRID) [PMID 28514442, 33961781]; METAP2 (BioGRID) [PMID 35271311]; NDUFA4 (BioGRID) [PMID 27499296]; NFKB1 (BioGRID) [PMID 35271311]; NMRAL1 (BioGRID) [PMID 31796584]; NRP1 (BioGRID) [PMID 34709727]; OCIAD1 (BioGRID) [PMID 27499296, 32877691]; PEX14 (IntAct/BioGRID) [PMID 21525035]; PLD6 (BioGRID) [PMID 35007762]; PLEKHA4 (BioGRID) [PMID 31091453]; PRC1 (BioGRID) [PMID 31586073]; PRKN (BioGRID) [PMID 29180628]; PRMT8 (BioGRID) [PMID 33961781].
ATAD1 interacts with RAB9A (BioGRID) [PMID 34079125]; RAC2 (BioGRID) [PMID 31871319]; RELA (BioGRID) [PMID 35271311]; RHOA (BioGRID) [PMID 31871319]; RHOB (BioGRID) [PMID 31871319]; RHOC (BioGRID) [PMID 31871319]; RIGI (BioGRID) [PMID 32513696]; RND2 (BioGRID) [PMID 31871319]; RNF170 (BioGRID) [PMID 32614325]; RNF185 (BioGRID) [PMID 32614325]; RPN1 (BioGRID) [PMID 34079125]; RPN2 (BioGRID) [PMID 34079125]; SEC61B (BioGRID) [PMID 34079125]; SNCA (BioGRID) [PMID 36230952]; SNX27 (BioGRID) [PMID 34315543]; SYAP1 (BioGRID) [PMID 35271311]; TIPARP (BioGRID) [PMID 35439318]; TLCD3A (BioGRID) [PMID 33961781]; TPM2 (IntAct/BioGRID) [PMID 28514442]; TPT1 (BioGRID) [PMID 35271311]; TRIM67 (BioGRID) [PMID 36215168]; UNC93B1 (IntAct/BioGRID) [PMID 30833792]; USP19 (IntAct/BioGRID) [PMID 19615732]; VAPA (IntAct/BioGRID) [PMID 26496610]; VDAC1 (BioGRID) [PMID 35271311].
ATAD1 interacts with ZBTB2 (BioGRID) [PMID 33301849]; ZNF598 (BioGRID) [PMID 28685749]; ZRANB1 (BioGRID) [PMID 35944360].